Paraflocculus
Mus musculus, Enrichr library Allen Brain Atlas

Set type: genes expressed above or below the brain average in a brain structure
Resource: http://www.brain-map.org/

Up-regulated or higher (301):
Ryk, Alkbh4, LOC100507656, C1ORF233, Sec14l2, Prelp, Tgif2, Sucnr1, Specc1, Fsd2, Dnm3, Bola3, Sh2d1b1, Cyp20a1, Catsper1, Dock5, Als2, Zic4, Nhs, Gng13, Ubox5, Wdsub1, Srms, CYP4A22, Pxk,
Cmklr1, Apex2, Arl11, C19ORF67, Mnat1, Htr4, Tmc7, Tmem91, Tbx10, Med12, Zhx3, C11ORF53, Gosr1, Rhoj, Asph, Bdkrb1, Gcm1, Acmsd, Cep295nl, Dnajb13, Cd151, Arhgap5, Wscd2, Neurod1, Rtel1,
Rhbdf1, Olr1, Tmem154, Tmem100, Hic1, Lgr6, Ankrd42, Ppp1r15b, Serpinb9, Ssh2, Dok2, Ndp, Nfatc4, Il2rb, Tmem145, Zfp593, St8sia6, Svopl, Pitpnm1, Ccr6, Sertad2, Pla2g4d, Fancg, Hey1, Cdhr5,
Foxa2, Mmp24, Cbfa2t3, Tmem234, Slc1a6, Csf3, Syvn1, Krt40, Lrrc32, Foxp3, ZNF595, Erc1, Prpf38b, Serpina5, Chst4, St8sia2, Casq2, Pold4, Boc, Cdc42ep4, Ccdc33, Cdca5, Heyl, Cdkn1b, Nfe2,
Nppc, Grin2c, Wrap53, Tacc3, Btla, Grm4, Sp7, Tor3a, Gnpnat1, Slc12a7, Myo3b, Pag1, Foxh1, Sox6, Dmc1, Fgf6, Fosl1, Lmx1a, Fap, Cnpy1, Sox14, Muc6, Dao, Ambra1, Wfdc5,
Scnn1a, Fundc2, Slc22a4, Dgkd, Kcnk10, Mtus1, TAS2R40, Btg1, Pou5f1, Slc9a5, Gcm2, Lmx1b, Celsr1, Ucma, Kif13b, Lcn2, Cd37, Dnajc12, Lgi4, Grid2, Chn2, Mpp7, Tbl1x, Myog, CCL3L3,
Klk4, Gpr33, Mageb1, Or51b6, Alk, Gdf10, Elmod2, Chd7, Adgrf2, Wrn, Spry4, Gmip, Zfp82, Lgr5, Smc1b, Cnksr3, Pomc, Xcr1, Lnx2, Krt84, Gpbar1, Fkbp5, Stk10, Ceacam1, Zfp865,
Inpp5b, Ager, Nbr1, MORC2, Xkr8, Lhx1, Rasal3, Podnl1, CTRB2, Cga, Zfp219, Pelp1, Max, Zfp641, Arhgap33, Msh5, Nrtn, Pycr1, ZNF717, C8ORF76, Mitd1, Sh3bp1, Marchf4, KIAA0247, Rhbdd1,
Ets1, C1qtnf7, Morc4, C9ORF131, Ctnna2, Izumo1r, Fam117a, Zc3h12a, Strc, Hoxc13, Dgkk, Znhit6, Stk17b, Wnt3, Psen2, Slc25a42, Asb2, Lta, Arhgap31, Ms4a13, Zbtb46, Dzip3, Vgll1, Astn2, Zcchc4,
Kif16b, Limd1, Klrb1, Zfp488, Phf8, Zp3, Card6, Zfp36l1, Pex10, Hbegf, Selenom, Ptprb, Tex13a, Tek, A4gnt, Ddx31, Chrdl1, Tmem174, Astl, Creb3l4, Gstm2, Pou3f4, Rprd1b, Tas1r1, Tmem245,
Dennd10, Ooep, Cxcr5, Myod1, Ltbp2, Il16, Ppp1r3a, Lrrc52, Cxcr1, Ctbp2, Mesp2, Ibtk, Zic2, Ube2l3, Pigv, Mob3a, Mmp25, Rsph6a, Corin, Plag1, Iglon5, Gpr142, Lcp1, Etv4, Snrk,
Prss33, Prkx, Gprc5c, Pcp2, Hoxc5, ISY1-RAB43, CYP2C8, Il6, Zan, Snai1, Cdh15, Or4m1, Rgl3, Spem1, Ssh1, Dmrt1, Ggn, Stk32b, P2ry13, Pitpnm3, Pcdhgb4, Gabra6, Tlr8, LOC81691, Piwil1,
Fbxw8

Down-regulated or lower (300):
Svop, Tmem79, Snurf, Cox19, Psma6, Nrsn1, Cacna2d3, Psmg1, Matk, Gpat4, Pim2, Acta1, Bpgm, Eml2, Wac, Copz1, Usp14, Lamp1, Abcd1, Klhdc8a, Rufy2, Lmtk3, Fam50a, Jun, Sec61a2,
Cops6, Anapc2, Akt1, Mapt, Chst1, Gsk3b, Ttc1, Usp20, Rgs17, Cct7, Mocs2, Arl6ip1, Paip2, Uba3, Rps6, Nicn1, Trerf1, Nipal3, Gng7, Mospd3, Psmb1, Prkar1b, Rab6a, Cab39, Adam15,
Ly6h, Chd5, Dynlrb1, Nsd2, Ids, Stx16, Hsd17b11, Cd200, Ndufb10, Ugdh, Ntpcr, Nfrkb, Taf15, Stx7, Mfn2, Slc9a1, Evl, Agl, H2az1, Ogfod1, Pank4, Ran, Cacnb3, Nol6, Atxn7l3,
Lta4h, Ap1s1, Pcsk1n, Shc3, Blvra, Birc6, Skp1, Tm4sf5, Dhx9, Bicd2, Oprl1, Tppp, Gpaa1, P4htm, Nme1, Actr1a, Dpysl5, Cadps, Fam171b, Ica1l, Fstl5, Cdadc1, Rab2a, Mrfap1, Prmt1,
Nup98, Csmd3, Sf3a3, Apc2, Fto, Ctif, Dmxl2, Esd, Slc35b1, Sart3, Dusp7, Olfm2, Amotl1, Uchl3, Vcp, Clta, Rpl23, Cdk9, Rpl7a, Ankrd11, Cbln2, RPS4Y1, Ylpm1, Psmd1, Rpl8,
Eps15, Rab3c, Jam3, Fkbp15, Plcd3, Pcdh19, Rps8, Abhd14a, Pink1, Unc13a, Snapin, Slc25a27, Tmem179, Rpl15, Rnf168, Hes7, Uchl1, Pfn2, Ipo4, Eif2b5, Slc25a11, Med11, Cpne6, Pex5l, Slc35b4,
Atp13a2, Rcan2, Atp5mf, Ptdss1, Akap11, Pam, Mycbp2, Mgrn1, Ankrd10, Sirt2, Rasa1, Atp5po, Fdps, Cib2, Cct6a, Ddhd1, Copg2, Enpp5, Ap3b2, KIAA1045, Rps16, Oscp1, Mapk8ip1, Kif1a, Brd1,
Pja2, Sub1, Rasgrf2, Camta1, Trp53bp1, Ttll1, Lrrc7, Trim2, Pip4p1, FAM127C, Erh, Flii, Psma7, Gtpbp4, Abhd8, Prkar1a, Polb, Tra2b, Sez6l2, Amph, Sf3b2, Shoc2, Iscu, Suclg1, Rhob,
Ttc7, Fcho1, C12ORF50, Rpl27a, Gabarap, Prpf6, Mtfp1, Pja1, Bsg, Pld3, Wdr35, Ube2o, Bmpr2, KIAA1715, Anapc7, Slc24a3, Atp6v1h, Nsfl1c, Rps20, Hao2, L1cam, Aldh5a1, Slc7a4, Scg5, Atp6v1b2,
Arf5, Canx, Pwwp3a, Apbb1, Sumo1, Mid2, Cct5, Sgcz, Grin3a, Psmc6, Rcn2, Rabac1, Tceal6, Dctn3, Actr10, Ptges3, Cox4i1, Lonp1, Ccdc124, Creld1, Eif3d, Stip1, LOC728392, Slc1a4, Cer1,
Hsp90aa1, Hsph1, Kif5a, Tubb3, Tro, Pcdh11x, Srp72, Resp18, Leprotl1, Pfdn5, Chrna2, Tmx4, Hdgfl3, Hsf4, Btrc, Slc22a17, Tpd52l2, Chn1, Polr3b, Abhd12, Spin1, Tmem127, Clasp2, Rpl37a, Exoc1,
Ptprn, Actb, Agpat4, Cct3, Polr2m, Fgf12, Cpsf2, Thap4, Dpysl2, Rps23, Capn7, Slc2a3, Kifc2, Vps26c, Rps11, Slc30a9, Phf12, Sucla2, Begain, Rrn3, Mb, Adcyap1r1, Keap1, Mapk8ip3, Hspbp1
